mitotic sister chromatid separation
Canis lupus familiaris, Gene Ontology annotations

The process in which sister chromatids are physically detached from each other during mitosis.

Identifier: GO:0051306
Synonyms: mitotic sister chromatid resolution; sister chromatid separation during mitosis
Parent terms: is a chromosome separation; is a mitotic cell cycle process; part of mitotic sister chromatid segregation
Aspect: biological process
Evidence codes: IBA biological aspect of ancestor; IEA electronic annotation

Genes annotated directly (3):
- LOC100684931: involved in, IEA; IBA
- TEX14 (testis expressed 14, intercellular bridge forming factor): involved in, IEA; IBA
- NCAPH2 (non-SMC condensin II complex subunit H2): involved in, IBA; IEA
